X-linked spermatogenic failure 9
Rattus norvegicus, Rat Genome Database disease ontology annotations

A spermatogenic failure that is characterized by male infertility due to nonobstructive azoospermia resulting from maturation arrest that has material basis in hemizygous mutation in the RBBP7 gene on chromosome Xp22.

Identifier: DOID:0061177
Synonyms: SPGFX9
Parent terms: is a X-linked recessive disease; is a spermatogenic failure
Evidence codes: ISO sequence orthology

Genes annotated directly (1):
- Rbbp7 (RB binding protein 7, chromatin remodeling factor): ISO from ClinVar; ISO from OMIM
